Organism: Homo sapiens
Source: Probes & Drugs

Targets (6):
- GAA (alpha glucosidase): biochemical pActivity 5.64
- KDM4E (lysine demethylase 4E): biochemical pActivity 4.55
- MGAM (maltase-glucoamylase): biochemical pActivity 5.64
- MGAM2 (maltase-glucoamylase 2 (putative)): biochemical pActivity 5.64
- NOTUM (notum, palmitoleoyl-protein carboxylesterase): biochemical pActivity 5.08
- SI (sucrase-isomaltase): biochemical pActivity 5.64

Compound: PD096047
